PMC5676990-41598 2017 15145 MOESM5 ESM.xlsx-6 DPI up-Unnamed 0
Homo sapiens, Enrichr library Rummagene signatures

Study: PMC5676990
Set type: gene sets mined from supplementary tables of open-access papers
Resource: https://rummagene.com/

Labelled up (1399):
GAS6, TGM6, CLCNKA, TMEM170B, RAB39A, SHROOM2, AQP9, TMEM140, ADM, SIRPB1, NR5A2, PI4K2B, RALB, SLC6A2, TAGAP, GALNT13, HELB, RAB25, CHSY1, GSG1L, GRK1, CNGB3, ATP2C2, CCDC40, USP41P,
SLFN11, FAM13C, NR2E1, EGFLAM, MEFV, MROH5, RSPH14, LGALS9B, SYT17, ERBB4, SCN2B, TRIL, MYT1L, SLC2A3, MLIP, MMP17, ARHGEF11, SPSB4, GABBR2, SLC38A3, TEX11, NXPH2, PML, TLL1, LGALS9,
CCDC13, TRIQK, VSIG4, KIF19, TPO, TECRL, CPT1C, IRAK3, CEACAM19, ITPRID1, SERPINF2, LRRC63, DCDC2C, SSUH2, NOTCH3, LSM2, MEGF6, LMX1B, PXN, ARHGAP18, PCSK9, FOLR3, IL1RAPL2, TREX1, OSMR,
FNDC1, PFKFB4, APOBEC3B, IFI27, NOS2, PHF21B, GIMAP4, FBLN1, WWTR1, DDX60, TMPRSS11D, GFPT2, NANOS2, IL27, PTPRK, CASP4, CCR1, HPSE2, ARHGAP31, LAMC3, MICALL2, FZD6, SASH1, SLC22A4, NHSL1,
OSBPL6, SNX24, A1CF, UBE2L6, GSDMC, NRXN2, TRIB1, ZBED3, STAT2, SLC7A11, LRRC7, SAMSN1, DMBT1, P2RX6, ISG20, CDHR5, GATA4, RIPK2, MLC1, FPGT-TNNI3K, TRIM25, MEI4, ATP2B3, GAL3ST1, ANGPTL6,
MDFI, NLRP3, COL4A2, CHMP5, MOGAT2, PTGIR, GPATCH11, SEMA3C, ADAP2, CUX2, LILRA2, ACO1, AK4P3, SCIMP, MUC6, MSRA, KIF17, PATL1, RNASE6, TMC2, FAP, GRID2, ENPP6, CNIH3, COBL,
MTERF1, FMO1, PLEKHO2, GNAQ, STARD8, AFAP1L1, RAB20, ARHGAP23, CLIC6, UGT1A10, PAX7, AGRN, FSTL5, PAX2, UTS2R, HPCA, MYO7A, RIGI, LRRC9, CFAP52, TLR4, AADACL4, PTGFR, GPRC5D, IGDCC4,
PDGFRL, HHATL, CDH23, ADPRHL1, TRPM6, LPIN3, RSPH10B2, SHTN1, NTF3, QPCT, EPS8, PCDH15, CACNA1D, TMEM53, KCTD8, MID1, CSTA, ISOC2, PLBD1, XPNPEP2, IGSF11, SRCIN1, SIGLECL1, KCNH7, RBP1,
DOCK7, MSI1, ZBTB47, KCNMB3, CHRNA1, DRD2, GBP3, GNAI1, ROCK2, TICAM2, LILRA1, ZDHHC19, ENTPD3, RFK, ARMC3, FCGR1BP, CELSR3, CRHR2, ALPK1, MAPK15, TRIM72, KLF5, FGF11, SEMA3F, UROC1,
DAGLA, PDGFA, PLCE1, GRHL2, CDCP1, TRIM14, NINL, FA2H, CCDC148, A4GALT, SGSH, TMEM37, PARP11, ZAN, ZCCHC2, F3, APOB, ROS1, PPP1R1C, FNDC3B, F7, TEAD1, MOCOS, TBC1D24, RALYL,
SMOC2, KIAA1614, TTLL6, NAALADL1, ANKRD22, ZBP1, TICAM1, CPNE5, GPR39, AMHR2, SNTG2, TJP1, ENPEP, IFNGR2, SEZ6L, CGAS, PYGL, GABRD, IFNL1, EXOC3L4, SLFN12, SECTM1, SIGLEC11, WDFY3, LUZP2,
FKBP6, TM4SF19, RSPO4, ASB4, CTRB1, TINAG, NKAIN4, WNT4, DYSF, CERS3, GPC1, SLC13A1, ARHGEF15, CEP126, ADAM33, IL33R, TRABD2B, FCGR2B, SH3BGRL, TIFA, COL24A1, C4B_2, TLR5, LILRA6, SLC22A15,
POU2F3, FHOD3, KASH5, SLC17A2, NCF4, MYOM3, APOBEC3G, DPYS, PDE11A, PPARG, LILRA4, MKX, IRF9, ACER1, BRINP2, FUT7, SHANK2, HNF1A, PLA2G4C, SGCA, PCDH9, FMNL2, CDCP2, FMN2, PLXNA4,
LY96, SYT7, ITPK1, BCAN, LIG4, PSME2, GRIP1, RIPK3, ADGRB1, GBP1, GDF1, GPR84, PRRX2, MARCKS, IRX4, LRRC38, PLXDC1, ANKFN1, FBXO6, PKD1L2, RIMS4, AIM2, VCPIP1, NID1, CTNND2,
MLXIPL, CALN1, PNPLA1, NCS1, SLC8A2, FOXH1, IFI27L2, DSCAM, UGT1A9, NES, FGFR3, RIN2, GRID1, ADCY1, PALM3, PTPRO, MYRFL, ATP9A, CCDC70, ZBTB7B, CACNA1I, NCAN, ADGRV1, NEURL3, LRRN2,
ACOD1, PYHIN1, TAP2, IL18, RAB3B, CHRNA4, TENM2, CASP5, IRF2, BAIAP2L1, FGF1, HYDIN, CD55, SPIRE2, CSRP3, GRIN2D, TUBA3C, PODXL, TPRG1, SEMA4A, SLC11A1, PITX1, DNAH17, KCTD14, GRM1,
DAPK1, HSD3B7, PODN, CCDC169-SOHLH2, CLRN1, PHF21A, TNS4, BCAM, CDH18, NHERF2, CLEC7A, NECTIN2, PLCH2, IGF2R, HLX, SNX18, HS3ST2, KIRREL2, RSPO1, SUCNR1, LINC02210-CRHR1, GPC4, HELZ2, FCN1, FAT3,
LRATD2, RIMS1, OTOF, PRKCG, SLC22A1, GHSR, INHBB, RADIL, MTHFS, IFIT3, SLC30A3, ST8SIA4, KCNIP1, RASGEF1C, SEPTIN12, SYNPR, NMNAT2, GRM4, CACNA1A, SLAMF8, PDE1A, CCRL2, SNTA1, CLCNKB, UNC93B1,
PSMB9, ANGPT4, CTNNA2, SLC35F1, ANO4, IL18RAP, ANKRD24, IL6R, GATA5, CES5A, CPEB3, CXCR1, NAPA, SORCS3, ZNFX1, CACNG7, ASPG, OLFM2, SORCS2, LRRIQ1, XAF1, HK2, DPP10, PPFIA3, PARP14,
RFLNA, PCDHAC2, CPXM2, HS6ST3, RUFY4, MYH14, LYPD6, CDX1, CYFIP1, GRIN1, SERPINB7, CORO2A, TMX1, DNASE2B, CRHR1, OAS1, ETV4, C3, TREM2, SIM1, PADI1, LRRC4C, EPAS1, TEAD3, TTC29,
ADCY8, MXD1, FTCD, NLGN4X, MYOF, CHIT1, ALOXE3, FREM1, MX2, FAIM2, USH2A, GFOD1, INSC, KCNT2, CCR2, CARD6, XCL1, PLEK, GCA, TRPV3, SLCO2B1, HMCN2, IL1RN, PCDH11X, PTPRH,
CD200R1, RTP4, IFI44L, RAB27A, COL16A1, SATB2, PLXNB1, LIN7A, GRIN2A, PHLDB1, FAM163B, BCL3, CDH10, GRID2IP, MISP, DGAT2, NAIP, KCNJ12, KCNK2, STOX2, DACT3, HRH2, CSF3R, TOX3, BPIFB4,
IL6, ZNF267, IL15, MAGI2, GLIS2, CIBAR2, SHISA9, BCL6, TRIM6, KLK1, ASPRV1, LGALS9C, CACNA1S, LPCAT2, BPIFB3, PAPPA2, INPP5J, CNTNAP5, USP18, RHPN1, LIFR, LHFPL4, DAPP1, SBNO2, MGAT5B,
CABP5, FPR3, SIGLEC10, CCR5, LAD1, ARFGEF3, PODNL1, PARD3B, CD300A, CLCN5, MAST1, HNF4A, ME1, ACSM4, APOA2, TUBA3D, SPRY3, LILRB2, NTRK3, PMP22, TRPM5, LGI3, UGT1A8, NPFFR2, TBX5,
PLA2G4F, TMEM59L, SAMD9L, WDR49, CACNG4, C5AR2, DLEC1, TMEM150B, IL1RAP, CAPN13, LIN28B, BATF3, NELL1, TRHDE, EPHB2, SLFN13, SLFN12L, KIRREL3, PADI6, SHE, HORMAD1, RHBDF2, PAPPA, ALDH3A2, COL22A1,
SLIT3, TEAD4, SDC3, CACNA1E, SLFN5, PTGER2, CDH22, KRT80, SEMA5A, SLC7A10, LILRA5, KCNK7, EPHA6, SFRP2, XCL2, IFIT2, GPR75, OGFR, IRF7, FLNC, AGXT, CNTN6, ADCY2, CRELD2, PARVA,
BCAR1, SLC7A14, ADGRD1, LINGO1, HOGA1, HERC6, GRIA4, MMP15, FAM171B, FAS, PRDM16, CITED2, ITGB4, VPS9D1, GPR4, TSKS, DOCK4, CCDC33, NPSR1, PADI3, GALNT17, MYO7B, MDGA1, DOCK6, DCST2,
TMEM200A, CDH13, PGLYRP4, TRDN, BMP7, ESPNL, NEO1, SIGLEC24P, CACNA2D1, TDRD7, AP3B2, MARCHF1, TNFRSF10A, ADAMTS2, RELN, AMPH, PLIN5, GNB4, MUC16, JAKMIP3, MYO3A, SCN11A, SACK1B, RAB3IP, DAAM2,
LRP3, ABCC8, PLD1, BPI, CELA3A, ADAMTS20, GHRHR, B3GALT1, ALOX5AP, SPEG, DRAM1, TNFRSF1A, ECM1, SNTG1, TMEM51, ADGRG4, HEBP1, TMPRSS2, AP5B1, OPN5, RSPH10B, NCF2, MYH6, LYZ, ADAMTSL3,
FGR, CNPY1, CDH15, KAZN, KCNQ2, CDR2L, CDH16, EN1, MAOA, NTRK2, SLC7A2, IFT81, NIBAN1, EPHB1, AIF1L, SLC6A5, RNF144B, NTRK1, RENBP, GADL1, IRF5, CNTN1, CYGB, FRMPD2B, ADAM28,
RHBG, HCAR3, GALNT18, MOV10, SLC47A1, MECOM, PSD2, RBBP8NL, FREM2, LMTK2, FOXA3, CNTNAP4, MGST1, RNF24, SYT1, C1RL, DMRT1, ICAM5, SLC2A5, CNTN3, HCN4, AK4, BLZF1, SYNPO, SIGLEC14,
TRIM21, TRPC4, DPEP1, TBC1D16, CLMN, LGALS3BP, DCC, FBXL5, SLC1A7, SIGLEC5, CREB5, NRXN1, GALNTL6, SCIN, MAMSTR, SRC, TNNT1, CATSPERT, FIBCD1, SHISAL1, LRRC4B, DHX58, SLC16A12, ASTN1, IDO1,
RASGRP4, ISG15, SYCP1, SPATS2L, SERPING1, IL31RA, ACVRL1, ACSL1, EMP2, MAPK4, PTPN5, FBXO44, SOD2, IFNL3, GRB14, ADAMTSL4, KCNJ3, LGR6, ADGRL3, GALNT14, PRG4, TOR1B, SIRPG, ITGA3, LRP2,
SLC1A3, MMP25, RAB36, VSTM2L, UNC93A, ADGRG3, KCTD12, SPOCD1, ERICH6B, LAMA1, CALHM6, TNFRSF10B, FAM89A, TBXAS1, KRT82, UBQLNL, GTPBP2, SGMS2, SYT8, HSH2D, EFHC2, GLP1R, CELF5, ST3GAL4, APOBEC3H,
CAP2, GRM7, NLGN4Y, CELA3B, LGALS4, P3H2, C2, FER1L6, IFI44, SPTLC2, CC2D2A, VEPH1, ADGRE1, IL1RAPL1, SCN5A, CSGALNACT1, GPC6, RNASEL, STING1, SYNPO2, SHISA6, CREB3L3, UNC80, OPCML, DMXL2,
BATF2, GLB1L3, TLDC2, HCAR2, LHFPL3, GCH1, TCIRG1, RNF13, TRPV4, MARK1, GJA1, ATP6V1A, NLGN1, ELMOD1, ANO1, TOM1, ISM2, RAB31, IL15RA, TLR1, LRP1B, GDF15, CPZ, THPO, HIPK4,
CCL22, KCNT1, SBSPON, FERMT1, TMEM150C, CSMD3, CSF1, CEP170B, ITGA11, EHD4, MPZL1, HPN, SEC24D, CHST8, TRAFD1, KIAA0513, NMI, NR1H3, TNFRSF10D, LMX1A, GLI2, B3GAT1, FCGR1A, GABRB3, PCP4,
CNTN4, TH, EPHA3, ASIC3, EPHB3, JAK2, HGF, PRSS55, CMKLR1, ASIC2, VWDE, ADGRA2, SLC6A19, CD163, GNS, EIF2AK2, RSPH3, ST18, CSMD2, MPEG1, PTPN12, FAM20A, TFEC, SHANK1, OSGIN1,
ESRRG, AGBL1, GCGR, RHOD, GRIK2, COL7A1, MX1, ESRRB, SLC18B1, C1QTNF7, CCDC85A, HCAR1, CNTFR, CSPG4, GRIK4, ADGRA1, SYT12, SCNN1B, PLA2G5, TMEM72, CASP1, LRP6, UPP1, TNFRSF10C, ICA1,
GABRB2, IFNL2, FPR2, CKAP4, ANXA3, TACC2, CYTH4, IQCJ, TYMP, CPA2, SLC7A7, DOK7, S100A8, ENPP2, OAS3, MAFB, FAM3D, C4B, TRAM2, STN1, GPR141, MGAM, GNAO1, FAM216B, PTPRD,
NFIB, IFI27L1, CHAT, SLC8A1, DPYD, WNT7A, SOHLH2, SSH3, HCN1, ZMAT4, LRRC8E, COL26A1, TWIST2, SCNN1A, FCER1G, GBP2, FCN2, ESPL1, ACP3, PTGER1, WDR72, RASIP1, EXOC3L1, PCDH11Y, RRP12,
FOXN4, FCGR2C, CLEC4D, ITPRIPL2, NLRC5, MERTK, DHRS9, TLR2, SLC9A3, TRANK1, ATOH8, SLC25A47, CXCR2, SLC6A18, WNK2, KLHDC7B, PLAC8, CCNJL, FCGR2A, KCNJ6, SFTPB, CYRIA, TYRO3, PARD3, SIRT4,
NTF4, NXPH1, IQSEC3, RIPOR3, TLR7, SMTNL1, COL13A1, NGEF, RFPL4B, BRINP3, LILRB1, RPL3L, PTPRT, SULF1, BEGAIN, TNK2, OTOP3, CCL7, TMEM132D, CCL8, CACNG2, ITIH3, LIMK2, PDE8B, TNFSF13,
PIEZO2, ATP8B4, NDST4, OASL, NALCN, LRFN1, KCNB2, SPATC1, AGTRAP, POU6F2, TMEM179, SLC4A3, GAD2, PSTPIP2, GNAT1, KCNJ18, DNAH2, CTRB2, GRM8, COL25A1, CSF2RB, LY6G6C, KCNJ15, PCDH20, UPP2,
RAB15, KCNK3, ENOX1, FAM111A, VWA5B1, MMP12, TNFSF13B, SP100, PLEKHG6, STX11, CAPS2, TCF7L1, C3AR1, TLR3, SLC49A3, KCNQ4, UNC5C, ABHD12B, PDE4C, PRUNE2, APOL1, SDC1, CADPS2, ALDH3B1, KCNK5,
GCNT1, ARHGEF10L, PKP3, DACH2, TMEM119, TERT, SEL1L2, SIGLEC16, CEBPB, MLKL, SPATA20, APOBEC3D, BCO2, CPS1, AANAT, MOB3C, ZNF467, TMEM121B, ADAMTS12, EPHX2, CHL1, SHROOM4, ELAVL3, PKHD1, SUN5,
NPR1, CATSPER1, HTRA3, SLC6A1, EPSTI1, ASB13, RSAD2, ELN, MYO3B, PTK6, ERBB2, ADGRG7, ALOX5, SMTNL2, NBEAL2, COL6A6, TBC1D8, SLC5A5, CELF4, TMEM212, BAHCC1, FGF3, DMBX1, CACNA1H, P2RY6,
CHST9, CALHM3, SELL, SLC2A14, EBF3, IFI35, SAMD4A, ADAMTSL1, TNNT2, DCDC2, ANXA10, SULT2B1, PLPP4, SAMHD1, PTGDR, SDSL, MORN1, HTR2C, CNTN5, AOAH, NOS1, CC2D2B, KIF1A, CMTR1, SLCO4C1,
SLC27A6, SYNGR1, ZYX, WNT9B, APOL6, GM2A, PVALB, RNF213, SLC8A3, FBXL7, BRINP1, DDC, PLA1A, UNC5A, NPTXR, TAP1, NWD1, TEC, MYMK, FLT4, EFHD2, PLA2G4A, KMT5C, C8B, PEBP4,
COL14A1, CHD5, SEMA6D, ATP11A, FSTL4, LIF, DBH, FRMPD4, AGK, EPHA8, PTH1R, TNNI3K, KIF6, CALCR, ATP10B, CD200R1L, SYCE3, ITGA7, ADAMTS9, CREB3L1, USP25, GLRA3, MROH9, ADAM32, ANKFY1,
TSPAN11, TAT, BEST2, ELFN1, FIGN, PLA2G4D, TTLL8, FSHR, GTF2IRD1, PLEKHA4, HAPLN1, PRR16, CD274, TSPAN17, CAV2, WFDC1, TUT7, SLC5A1, PKN3, CDH4, NOTUM, HAL, KSR2, APOL2, SPATA17,
COL19A1, FGD4, CDH12, ZSWIM4, RAB44, PPARGC1A, LILRA3, CDC42EP2, R3HDML, APOBEC3F, SRGAP2, ASB18, FGF12, CEACAM16, PPP1R3B, NFIL3, PNPLA5, TRPM2, SCARF1, LRRC23, HOXA9, CIB4, HAPLN4, SLIT1, TLR8,
FGFR2, HOXD3, ADPRH, TMEM178A, SLC6A6, KCNN1, PIK3AP1, SLC47A2, CPLX1, HSPG2, KCNJ2, ADGRA3, GRIA2, SLC22A2, MYH7B, PROK2, RBM47, UGT1A7, ITPRID2, ZDHHC14, BATF, MNDA, DNER, MSR1, ATP13A1,
OAS2, ERO1A, ACMSD, ICAM1, BMP6, FBXO39, FRMPD2, DTX3L, ZBTB7C, C4A, BMPER, AIFM3, MAB21L3, PLEKHN1, TLE6, TMEM196, IFIH1, THSD7B, CA5A, TLR6, FOLR2, JPH4, CACNG3, LACTBL1, CHRDL2,
S100A9, GALNT9, ADGB, LAMA2, LTBR, LILRB5, NCKAP1, SPATA16, SLC26A11, SIGLEC1, ETV6, CLEC1A, ATP13A4, PSMB8, LCN6, CDH3, TNC, NKAIN2, ROBO1, CRISPLD2, FMN1, EPDR1, UNC13A, CHRDL1, P2RY2,
HCK, BST2, THBS2, MKNK1, SERPINA1, EDIL3, SLC6A11, MYT1, TOGARAM2, CLEC4A, FLVCR2, SLC43A3, PDE10A, ALOX12B, RHCG, ESPN, MTARC1, ALS2CL, LDLRAD2, ST6GAL2, CD68, SEMA4G, BNC2, NRG3
